Organism: Mus musculus
Source: miEAA, GO Annotations indirect mature

microRNAs (55):
- mmu-miR-466m-5p
- mmu-miR-669j
- mmu-miR-365-3p
- mmu-miR-20a-5p
- mmu-miR-136-5p
- mmu-miR-23a-5p
- mmu-miR-448-3p
- mmu-miR-466h-5p
- mmu-miR-301a-3p
- mmu-miR-494-3p
- mmu-miR-21a-5p
- mmu-miR-466q
- mmu-miR-223-3p
- mmu-miR-466f-3p
- mmu-miR-696
- mmu-miR-17-5p
- mmu-miR-340-5p
- mmu-miR-26b-5p
- mmu-miR-149-5p
- mmu-miR-214-3p
- mmu-miR-297c-5p
- mmu-miR-344d-3p
- mmu-miR-369-3p
- mmu-miR-466l-3p
- mmu-miR-467f
- mmu-miR-687
- mmu-miR-216a-5p
- mmu-miR-669f-3p
- mmu-miR-466j
- mmu-miR-669m-5p
- mmu-miR-205-5p
- mmu-let-7b-5p
- mmu-miR-152-3p
- mmu-miR-410-3p
- mmu-miR-486a-5p
- mmu-miR-26a-5p
- mmu-miR-297b-5p
- mmu-miR-148a-3p
- mmu-miR-19a-3p
- mmu-miR-568
- mmu-miR-3473a
- mmu-miR-669i
- mmu-miR-669k-3p
- mmu-miR-30e-5p
- mmu-miR-297a-5p
- mmu-miR-335-3p
- mmu-miR-19b-3p
- mmu-miR-344e-3p
- mmu-miR-499-5p
- mmu-miR-18a-5p
- mmu-miR-669h-3p
- mmu-miR-144-3p
- mmu-miR-217-5p
- mmu-miR-374b-5p
- mmu-miR-466f-5p

microRNA set: negative regulation of dendritic spine morphogenesis (GO:0061002)
